Organism: Sus scrofa
Source: Gene Ontology annotations
Aspect: cellular component
Evidence codes: IBA biological aspect of ancestor; IEA electronic annotation; ISS sequence or structural similarity

Genes annotated directly (4):
- UNC119 (unc-119 lipid binding chaperone): is active in, IBA | located in, IEA
- RACGAP1 (Rac GTPase activating protein 1): is active in, IBA | located in, IEA
- PKP4 (plakophilin 4): located in, ISS
- CDC42 (cell division cycle 42): located in, IEA; ISS

Genes annotated directly: is active in, IBA (10):
- A0A287AFW9
- ACADS (acyl-CoA dehydrogenase short chain)
- AURKA (aurora kinase A)
- AURKB (aurora kinase B)
- BIRC5 (baculoviral IAP repeat containing 5)
- CDCA8 (cell division cycle associated 8)
- CENPV (centromere protein V)
- MAPRE1 (microtubule associated protein RP/EB family member 1)
- MAPRE2 (microtubule associated protein RP/EB family member 2)
- MAPRE3 (microtubule associated protein RP/EB family member 3)

Genes annotated directly: located in, IEA (12):
- CCDC69 (coiled-coil domain containing 69)
- KIF14 (kinesin family member 14)
- FIRRM (FIGNL1 interacting regulator of recombination and mitosis)
- MAP9 (microtubule associated protein 9)
- CENPE (centromere protein E)
- LUZP1 (leucine zipper protein 1)
- PLK1 (polo like kinase 1)
- CTDP1 (CTD phosphatase subunit 1)
- GEM (GTP binding protein overexpressed in skeletal muscle)
- KIF20B (kinesin family member 20B)
- CDC6 (cell division cycle 6)
- RIF1 (replication timing regulatory factor 1)

Further genes annotated to more specific terms (9):
CTTN EML1 INCENP KIF18A KIF18B LOC102165761 MAP10 NUMA1 PRC1

GO term: spindle midzone
The area in the center of the spindle where the spindle microtubules from opposite poles overlap.
Identifier: GO:0051233
Synonyms: central spindle; spindle equator
Parent terms: is a cellular anatomical structure; part of spindle
Child terms with annotated genes: mitotic spindle midzone (10); meiotic spindle midzone (1)
